GO term: nuclear pore localization
Species: Aspergillus nidulans FGSC A4
Database: Gene Ontology annotations
Description: Any process in which nuclear pores are transported to, or maintained in, a specific location.
Identifier: GO:0051664
Synonyms: establishment and maintenance of nuclear pore localization; nuclear pore localisation
Parent terms: is a nucleus organization; is a protein-containing complex localization; is a localization within membrane
Aspect: biological process
Evidence codes: IEA electronic annotation

Genes annotated directly (1):
- sec13 (GTPase-activating protein SEC13): involved in, IEA
